microtubule sliding (GO:0051012)
Drosophila melanogaster, FlyEnrichr library GO Biological Process GeneRIF Predicted zscore

Set type: genes predicted for the term from their co-expression with genes already linked to it

Genes (29):
- BubR1 (Bub1-related kinase)
- Cap-D2 (CAP-D2 condensin subunit)
- cmet (CENP-meta)
- cnk (connector enhancer of ksr)
- Cul4 (Cullin 4)
- Dcr-1 (Dicer-1)
- dos (daughter of sevenless)
- emb (embargoed)
- feo (fascetto)
- Ge-1 (Ge-1)
- Iswi (Imitation SWI)
- Klp61F (Kinesin-like protein at 61F)
- mei-41 (meiotic 41)
- mst (misato)
- ncd (non-claret disjunctional)
- Nup154 (Nucleoporin 154kD)
- Nup214 (Nucleoporin 214kD)
- pav (pavarotti)
- pds5 (precocious dissociation of sisters 5)
- PolG1 (DNA polymerase gamma subunit 1)
- rod (rough deal)
- scra (scraps)
- SMC1 (Structural maintenance of chromosomes 1)
- Spc105R (Spc105-related)
- sti (sticky)
- Sym (Symplekin)
- trr (trithorax-related)
- Vang (Van Gogh)
- vimar (visceral mesodermal armadillo-repeats)
